Radial Ray Abnormalities
Homo sapiens, PanelApp Australia gene panels (green: diagnostic grade; amber: borderline; red: low evidence)

This panel was developed and is maintained by VCGS. This panel has been compared against the Genomics England PanelApp 'Radial Dysplasia' panel and all differences have been resolved, with reciprocal feedback provided to Genomics England.

Parent terms: is a Dysmorphic and congenital abnormality syndromes

Genes on the panel (62):
- HDAC8 (histone deacetylase 8): green, (x-linked; Cornelia de Lange syndrome 5, MIM#	300882) PMID:30614194 PMID:24403048
- RPS19 (ribosomal protein S19): green, (monoallelic; Diamond-Blackfan anaemia 1, MIM# 105650; MONDO:0007110) PMID:9988267 PMID:10590074
- RPL15 (ribosomal protein L15): green, (monoallelic; Diamond-Blackfan anemia 12, MIM#	615550) PMID:23812780 PMID:29599205
- SF3B4 (splicing factor 3b subunit 4): green, (monoallelic; Acrofacial dysostosis 1, Nager type, MIM#	154400) PMID:22541558
- RPL26 (ribosomal protein L26): green, (monoallelic; Diamond-Blackfan anaemia 11, MIM# 614900) PMID:22431104 PMID:39268718
- FANCB (FA complementation group B): green, (x-linked; Fanconi anaemia, complementation group B, MIM# 300514; MONDO:0010351) PMID:15502827
- TBX3 (T-box transcription factor 3): green, (monoallelic; Ulnar-mammary syndrome, MIM# 181450; MONDO:0008411) PMID:9207801 PMID:19938096
- FGF10 (fibroblast growth factor 10): green, (monoallelic; Lacrimoauriculodentodigital syndrome (149730); Aplasia of lacrimal and salivary glands (180920)) PMID:16501574
- LEF1 (lymphoid enhancer binding factor 1): green, (both monoallelic and biallelic; Ectodermal dysplasia 17 with or without limb malformations, MIM# 621224) PMID:35583550
- RPS7 (ribosomal protein S7): green, (monoallelic; Diamond-Blackfan anaemia 8, MIM# 612563; MONDO:0012939) PMID:19061985 PMID:23718193
- FANCD2 (FA complementation group D2): green, (biallelic; Fanconi anaemia, complementation group D2, MIM# 227646; MONDO:0009214) PMID:17436244
- FLNA (filamin A): green, (x-linked; Melnick-Needles syndrome, 309350) PMID:12612583
- FANCE (FA complementation group E): green, (biallelic; Fanconi anaemia, complementation group E, MIM# 600901; MONDO:0010953) PMID:11001585 PMID:31586946
- RPS17 (ribosomal protein S17): green, (monoallelic; Diamond-Blackfan anaemia 4, MIM# 612527; MONDO:0012924) PMID:17647292 PMID:19061985
- RFWD3 (ring finger and WD repeat domain 3): amber, (biallelic; Fanconi anemia MONDO:0019391) PMID:28691929 PMID:38058754
- FAAP100 (FA core complex associated protein 100): green, (biallelic; Fanconi anaemia, complementation group X, MIM# 621258) PMID:40244696 PMID:40232843
- SALL1 (spalt like transcription factor 1): green, (monoallelic; Townes-Brocks syndrome 1, MIM#107480; MONDO:0054581)
- FANCL (FA complementation group L): green, (biallelic; Fanconi anemia, complementation group L, MIM# 614083; MONDO:0013566) PMID:19405097 PMID:25754594
- PALB2 (partner and localizer of BRCA2): green, (biallelic; Fanconi anaemia, complementation group N, MIM# 610832)
- SALL4 (spalt like transcription factor 4): green, (monoallelic; Duane-radial ray syndrome, MIM# 607323; MONDO:0011812)
- FIG4 (FIG4 phosphoinositide 5-phosphatase): green, (biallelic; Yunis-Varon syndrome, MIM#	216340) PMID:23623387
- RPL11 (ribosomal protein L11): green, (monoallelic; Diamond-Blackfan anaemia 7, MIM# 612562; MONDO:0012938) PMID:19061985
- HOXA13 (homeobox A13): green, (monoallelic; Hand-foot-uterus syndrome, MIM# 140000)
- ESCO2 (establishment of sister chromatid cohesion N-acetyltransferase 2): green, (biallelic; Roberts syndrome 268300; SC phocomelia syndrome 269000) PMID:19574259 PMID:16380922
- SLX4 (SLX4 structure-specific endonuclease subunit): green, (biallelic; Fanconi anaemia, complementation group P, MIM# 613951; MONDO:0013499) PMID:21240275 PMID:21240277
- WNT7A (Wnt family member 7A): green, (biallelic; Fuhrmann syndrome, MIM#	228930; Ulna and fibula, absence of, with severe limb deficiency, MIM#	276820) PMID:21344627 PMID:20949531
- FANCC (FA complementation group C): green, (biallelic; Fanconi anaemia, complementation group C, MIM# 227645; MONDO:0009213) PMID:31044565 PMID:30792206
- RAD21 (RAD21 cohesin complex component): green, (monoallelic; Cornelia de Lange syndrome 4, MIM# 614701) PMID:32193685
- ERCC4 (ERCC excision repair 4, endonuclease catalytic subunit): green, (biallelic; Fanconi aanemia, complementation group Q, MIM# 615272; MONDO:0014108) PMID:23623386 PMID:8797827
- SHOX (SHOX homeobox): green, (x-linked; Leri-Weill dyschondrosteosis, MIM# 127300; Langer mesomelic dysplasia, MIM#249700)
- RAD51 (RAD51 recombinase): amber, (monoallelic; Fanconi anaemia, complementation group R, MIM# 617244) PMID:26253028 PMID:26681308
- FANCM (FA complementation group M): red, (biallelic; Fanconi anaemia) PMID:28837162
- GATA1 (GATA binding protein 1): red, (unknown)
- SMC3 (structural maintenance of chromosomes 3): green, (monoallelic; Cornelia de Lange syndrome 3, MIM#	610759) PMID:25125236 PMID:25655089
- NIPBL (NIPBL cohesin loading factor): green, (monoallelic; Cornelia de Lange syndrome 1, MIM#	122470)
- DACT1 (dishevelled binding antagonist of beta catenin 1): red, (monoallelic; ?Townes-Brocks syndrome 2 (OMIM #617466)) PMID:22610794
- BRCA2 (BRCA2 DNA repair associated): green, (biallelic; Fanconi anaemia, complementation group D1, MIM# 605724)
- LMBR1 (limb development membrane protein 1): green, (monoallelic; Laurin-Sandrow syndrome, MIM#	135750)
- RPS28 (ribosomal protein S28): red, (monoallelic; Diamond Blackfan anemia 15 with mandibulofacial dysostosis, MIM# 606164) PMID:24942156
- TBX5 (T-box transcription factor 5): green, (monoallelic; Holt-Oram syndrome, MIM# 142900) PMID:10077612 PMID:31373354
- FANCA (FA complementation group A): green, (biallelic; Fanconi anaemia, complementation group A, MIM# 227650; MONDO:0009215) PMID:10094191
- RAB34 (RAB34, member RAS oncogene family): green, (biallelic; Orofaciodigital syndrome 20, MIM#620718)
- RPL35A (ribosomal protein L35a): green, (monoallelic; Diamond-Blackfan anaemia 5, MIM# 612528; MONDO:0012925) PMID:18535205 PMID:32241839
- FGFR3 (fibroblast growth factor receptor 3): green, (monoallelic; LADD syndrome, MIM#149730)
- RPS26 (ribosomal protein S26): green, (monoallelic; Diamond-Blackfan anaemia 10, MIM# 613309; MONDO:0013217) PMID:20116044 PMID:23812780
- RPS24 (ribosomal protein S24): green, (monoallelic; Diamond-blackfan anaemia 3, MIM# 610629; MONDO:0012529) PMID:17186470 PMID:23812780
- FANCI (FA complementation group I): green, (biallelic; Fanconi anemia, complementation group I, MIM# 609053; MONDO:0012186) PMID:17452773
- FANCG (FA complementation group G): green, (biallelic; Fanconi anaemia, complementation group G, MIM# 614082; MONDO:0013565) PMID:9806548 PMID:12552564
- NPM1 (nucleophosmin 1): green, (monoallelic; radial ray defects; short stature) PMID:31570891
- SMC1A (structural maintenance of chromosomes 1A): green, (x-linked; Cornelia de Lange syndrome 2, MIM#	300590)
- UBE2T (ubiquitin conjugating enzyme E2 T): green, (biallelic; Fanconi anemia, complementation group T, MIM#	616435) PMID:26046368 PMID:26085575
- RPS10 (ribosomal protein S10): green, (monoallelic; Diamond-Blackfan anemia 9, MIM# 613308; MONDO:0013216) PMID:20116044 PMID:23718193
- RPL5 (ribosomal protein L5): green, (monoallelic; Diamond-Blackfan anaemia 6, MIM# 612561; MONDO:0012937) PMID:19061985
- ZIC3 (Zic family zinc finger 3): green, (x-linked; VACTERL association, X-linked	314390) PMID:21465648 PMID:20452998
- FANCF (FA complementation group F): green, (biallelic; Fanconi anaemia, complementation group F 603467; MONDO:0011325) PMID:10615118 PMID:31288759
- BRIP1 (BRCA1 interacting DNA helicase 1): green, (biallelic; Fanconi anaemia, complementation group J, MIM# 609054)
- RAD51C (RAD51 paralog C): green, (biallelic; Fanconi anemia, complementation group O, MIM# 613390) PMID:29278735 PMID:20400963
- MECOM (MDS1 and EVI1 complex locus): green, (monoallelic; Radioulnar synostosis with amegakaryocytic thrombocytopenia 2, OMIM # 616738; Radioulnar synostosis without hematological aberration, no OMIM #)
- RBM8A (RNA binding motif protein 8A): green, (biallelic; Thrombocytopenia-absent radius syndrome, MIM# 274000)
- RECQL4 (RecQ like helicase 4): green, (biallelic; Baller-Gerold syndrome, MIM#	218600; RAPADILINO syndrome, MIM#	266280)
- RPS29 (ribosomal protein S29): amber, (monoallelic; Diamond-Blackfan anemia 13, MIM# 615909) PMID:24829207
- FGFR2 (fibroblast growth factor receptor 2): green, (monoallelic; LADD syndrome, MIM#149730)
